microRNA set: positive regulation of granulocyte differentiation
Species: Homo sapiens
Database: miEAA, miRPathDB GO Biological process mature

microRNAs (1):
hsa-miR-9-5p
